dendritic transport of messenger ribonucleoprotein complex
Gallus gallus, Gene Ontology annotations

The directed movement of a messenger ribonucleoprotein complex along microtubules in nerve cell dendrites.

Identifier: GO:0098963
Synonyms: dendritic transport of mRNA RNP complex
Parent terms: is a dendritic transport
Aspect: biological process
Evidence codes: IEA electronic annotation

Genes annotated directly (3):
- HNRNPU (heterogeneous nuclear ribonucleoprotein U): involved in, IEA
- PURA (purine rich element binding protein A): involved in, IEA
- SFPQ (splicing factor proline and glutamine rich): involved in, IEA
